Relations of Saccharomyces cerevisiae TAF13 in curated interaction databases, through Pathway Commons

TAF13 interacts with ADA2 (IntAct) [PMID 16554755]; CCR4 (BioGRID) [PMID 10864925, 29158339]; ELP4 (BioGRID) [PMID 12052880]; IMD3 (IntAct) [PMID 16429126]; MED4 (IntAct/BioGRID) [PMID 11805826, 16429126]; NAB2 (BioGRID) [PMID 19840948]; NOT3 (BioGRID) [PMID 10864925]; PAB1 (IntAct) [PMID 16429126]; RPL27A (IntAct) [PMID 16429126]; RPL7A (IntAct) [PMID 16429126]; RPS17A (IntAct) [PMID 16429126]; SGF29 (IntAct) [PMID 16554755]; SLF1 (BioGRID) [PMID 22271760]; SSA1 (IntAct) [PMID 19536198]; SSA2 (IntAct) [PMID 19536198]; TAF1 (IntAct/BioGRID) [PMID 10788514, 11805826, 12052880, 12138208, 15448131, 16429126 and 6 more]; TAF10 (IntAct/BioGRID) [PMID 10788514, 11533254, 11805826, 12052880, 12138208, 15448131 and 3 more]; TAF11 (IntAct/BioGRID) [PMID 7667272, 10788514, 11283351, 11805826, 12052880, 12138208 and 7 more]; TAF12 (IntAct/BioGRID) [PMID 10788514, 11805826, 12052880, 12138208, 15448131, 16429126 and 2 more]; TAF2 (IntAct/BioGRID) [PMID 10788514, 12052880, 12138208, 15448131]; TAF3 (IntAct/BioGRID) [PMID 10788514, 11805826, 12052880, 12138208, 15448131, 16429126 and 2 more]; TAF4 (IntAct/BioGRID) [PMID 10788514, 11805826, 12052880, 12138208, 15448131, 16429126 and 1 more]; TAF5 (IntAct/BioGRID) [PMID 10788514, 11805826, 12052880, 12138208, 15448131, 16429126 and 4 more]; TAF6 (IntAct/BioGRID) [PMID 10788514, 11805826, 12052880, 12138208, 15448131, 16429126 and 3 more]; TAF7 (IntAct/BioGRID) [PMID 10788514, 11805826, 12052880, 12138208, 15448131, 16429126 and 1 more].
TAF13 interacts with TAF8 (IntAct/BioGRID) [PMID 10788514, 12052880, 12138208, 15448131, 29111974]; TAF9 (IntAct/BioGRID) [PMID 10788514, 11805826, 12052880, 12138208, 15448131, 16429126 and 3 more].
TAF13 is in a complex with TAF1 (IntAct) [PMID 12093743, 14681455]; TAF10 (IntAct) [PMID 12093743, 14681455]; TAF11 (IntAct) [PMID 12093743, 14681455]; TAF12 (IntAct) [PMID 12093743, 14681455]; TAF2 (IntAct) [PMID 12093743, 14681455]; TAF3 (IntAct) [PMID 12093743, 14681455]; TAF4 (IntAct) [PMID 12093743, 14681455]; TAF5 (IntAct) [PMID 12093743, 14681455]; TAF6 (IntAct) [PMID 12093743, 14681455]; TAF7 (IntAct) [PMID 12093743, 14681455]; TAF8 (IntAct) [PMID 12093743, 14681455]; TAF9 (IntAct) [PMID 12093743, 14681455].